Organism: Homo sapiens
Source: Harmonizome dataset HPO Gene-Disease Associations
Set type: phenotype
Association: gene-phenotype associations by mapping disease genes to disease phenotypes
Measurement: association by data aggregation

Genes (7):
- ADA2 (adenosine deaminase 2)
- ATP1A2 (ATPase Na+/K+ transporting subunit alpha 2)
- GJB1 (gap junction protein beta 1)
- GRIN2A (glutamate ionotropic receptor NMDA type subunit 2A)
- GRN (granulin precursor)
- L1CAM (L1 cell adhesion molecule)
- PRNP (prion protein (Kanno blood group))

Set: aphasia
A language disorder that involves an acquired impairment of any laguage modality such as producting or comprehending spoken or written language. (Human Disease Ontology, DOID_0060046)
Link: http://compbio.charite.de/hpoweb/showterm?id=HP:0002381
